PD233871
Homo sapiens, Probes & Drugs

Targets (13):
- THRB (thyroid hormone receptor beta): biochemical pActivity 4.3
- LAP (Laryngeal adductor paralysis): biochemical pActivity 4.42
- TGR: biochemical pActivity 4.3
- PTPN11 (protein tyrosine phosphatase non-receptor type 11): biochemical pActivity 5.3
- USP2 (ubiquitin specific peptidase 2): biochemical pActivity 4.65
- MAPT (microtubule associated protein tau): biochemical pActivity 4.85
- KDM4E (lysine demethylase 4E): biochemical pActivity 4.8
- POLB (DNA polymerase beta): biochemical pActivity 5.2
- TDP1 (tyrosyl-DNA phosphodiesterase 1): biochemical pActivity 5.95
- APEX1 (apurinic/apyrimidinic endodeoxyribonuclease 1): biochemical pActivity 4.95
- RECQL (RecQ like helicase): biochemical pActivity 4.9
- ALDH1A1 (aldehyde dehydrogenase 1 family member A1): biochemical pActivity 4.6
- FFP: biochemical pActivity 4.35
